Disease: learning disability
Species: Mus musculus
Database: Rat Genome Database disease ontology annotations
Description: A specific developmental disorder that involves difficulty in scholastic skills such as reading, writing, spelling, reasoning, recalling and/or organizing information resulting from the brain's inability to receive and process information.
Identifier: DOID:8927
Synonyms: academic skill disorder; adult learning disorder; adult learning disorders; Developmental Academic Disorder; Developmental Academic Disorders; Developmental Disorders of Scholastic Skills
Parent terms: is a specific developmental disorder; is a communication disorder; is a Neurodevelopmental Disorders
Child terms with annotated genes: writing disorder (1); chromosome 17q11.2 deletion syndrome (2); Riddle syndrome (1); dyscalculia (4); reading disorder (27); Epilepsy, X-linked, with or without impaired intellectual development and dysmorphic features (3)
Evidence codes: EXP inferred from experiment; IEP expression pattern; IMP mutant phenotype; ISO sequence orthology

Genes annotated directly (123):
- Mt2 (metallothionein 2): EXP from CTD PMID:16216453
- Ctcf (CCCTC-binding factor): ISO from ClinVar PMID:25741868
- Kmt5b (lysine methyltransferase 5B): ISO from ClinVar PMID:25741868
- Il1b (interleukin 1 beta): ISO from CTD PMID:21290410
- Mapk1 (mitogen-activated protein kinase 1): ISO from ClinVar PMID:25741868
- Il1rn (interleukin 1 receptor antagonist): ISO PMID:10751560; ISO from CTD PMID:25665855
- Mid1 (midline 1): ISO from ClinVar PMID:17221865
- Ptpn11 (protein tyrosine phosphatase, non-receptor type 11): ISO from ClinVar PMID:11992261
- Ikbkg (inhibitor of kappaB kinase gamma): ISO PMID:24489960
- Psen1 (presenilin 1): ISO from CTD PMID:25213453
- Chrnb1 (cholinergic receptor nicotinic beta 1 subunit): ISO from ClinVar PMID:17576681
- Scn2a (sodium channel, voltage-gated, type II, alpha): ISO from ClinVar PMID:25741868
- Fgf10 (fibroblast growth factor 10): ISO from ClinVar PMID:25741868
- Cacna1h (calcium channel, voltage-dependent, T type, alpha 1H subunit): ISO from ClinVar PMID:25741868
- Kl (klotho): ISO from CTD PMID:25309793
- Lig4 (ligase IV, DNA, ATP-dependent): ISO from ClinVar PMID:11779494
- Il6 (interleukin 6): disease progression, IMP PMID:9037082
- App (amyloid beta precursor protein): ISO from CTD PMID:16474004
- Kat6a (K(lysine) acetyltransferase 6A): ISO from ClinVar PMID:25741868
- Kif1a (kinesin family member 1A): ISO from ClinVar PMID:28492532
- Tubb3 (tubulin, beta 3 class III): ISO from ClinVar PMID:18414213
- Fgd1 (FYVE, RhoGEF and PH domain containing 1): ISO from ClinVar PMID:25741868
- Nrxn1 (neurexin I): ISO from ClinVar PMID:25741868
- Nf2 (neurofibromin 2): ISO from ClinVar PMID:1484939
- Mecp2 (methyl CpG binding protein 2): ISO from CTD PMID:19921286
- Aldh5a1 (aldhehyde dehydrogenase family 5, subfamily A1): ISO from ClinVar PMID:28492532
- Pde1b (phosphodiesterase 1B, Ca2+-calmodulin dependent): ISO from CTD PMID:12077213
- Kif11 (kinesin family member 11): ISO from ClinVar PMID:22284827
- Hmox1 (heme oxygenase 1): ISO from CTD PMID:11718997
- Micu1 (mitochondrial calcium uptake 1): ISO from CTD PMID:24336167
- Igf1 (insulin-like growth factor 1): ISO from CTD PMID:34632857
- Hcfc1 (host cell factor C1): ISO from ClinVar PMID:17576681
- Cltc (clathrin heavy chain): ISO from ClinVar PMID:25741868
- Taf1 (TATA-box binding protein associated factor 1): ISO from ClinVar PMID:25741868
- Prkn (parkin RBR E3 ubiquitin protein ligase): ISO from CTD PMID:12915482
- Kmt2b (lysine (K)-specific methyltransferase 2B): ISO from ClinVar PMID:32581362
- Szt2 (SZT2 subunit of KICSTOR complex): ISO from ClinVar PMID:23932106
- Pdgfrb (platelet derived growth factor receptor, beta polypeptide): ISO from ClinVar PMID:25741868
- Dbn1 (drebrin 1): IMP PMID:19837137
- Htr7 (5-hydroxytryptamine (serotonin) receptor 7): ISO from CTD PMID:21859099
- Fgfr2 (fibroblast growth factor receptor 2): ISO from ClinVar PMID:24127277
- Th (tyrosine hydroxylase): ISO from CTD PMID:10984662; ISO from ClinVar PMID:25741868
- Tmem94 (transmembrane protein 94): ISO from ClinVar PMID:25741868
- Surf1 (surfeit gene 1): ISO from ClinVar PMID:10443880
- Cit (citron): ISO from ClinVar PMID:25741868
- Tspear (thrombospondin type laminin G domain and EAR repeats): ISO from ClinVar PMID:24033266
- Cntnap2 (contactin associated protein-like 2): IMP PMID:26873041
- Slc6a1 (solute carrier family 6 (neurotransmitter transporter, GABA), member 1): ISO from ClinVar PMID:25741868
- Lamb1 (laminin B1): ISO from ClinVar PMID:25741868
- Cacna1a (calcium channel, voltage-dependent, P/Q type, alpha 1A subunit): ISO from ClinVar PMID:28492532
- Clcn4 (chloride channel, voltage-sensitive 4): ISO from ClinVar PMID:25741868
- Pdha1 (pyruvate dehydrogenase E1 alpha 1): ISO from ClinVar PMID:21914562
- Cbl (Cbl proto-oncogene): ISO from ClinVar PMID:25741868
- Slc17a6 (solute carrier family 17 (sodium-dependent inorganic phosphate cotransporter), member 6): ISO from CTD PMID:21295146
- Vwf (Von Willebrand factor): ISO from ClinVar PMID:16985174
- Mapt (microtubule-associated protein tau): ISO from CTD PMID:24556215
- Polg (polymerase (DNA directed), gamma): ISO from ClinVar PMID:11555352
- Scn8a (sodium channel, voltage-gated, type VIII, alpha): ISO from ClinVar PMID:23708187
- Tbc1d24 (TBC1 domain family, member 24): ISO from ClinVar PMID:25741868
- Ago2 (argonaute RISC catalytic subunit 2): ISO from ClinVar PMID:25741868
- Nf1 (neurofibromin 1): IMP PMID:11279521; ISO from ClinVar PMID:17576681; ISO from CTD PMID:21949590
- Pafah1b1 (platelet-activating factor acetylhydrolase, isoform 1b, subunit 1): IMP PMID:10541472
- Phip (pleckstrin homology domain interacting protein): ISO from ClinVar PMID:25741868
- Kmt2c (lysine (K)-specific methyltransferase 2C): ISO from ClinVar PMID:25741868
- Apc2 (APC regulator of WNT signaling pathway 2): ISO from ClinVar PMID:28492532
- Ntf5 (neurotrophin 5): IMP PMID:10869436
- Trh (thyrotropin releasing hormone): ISO from CTD PMID:8405091
- Traf7 (TNF receptor-associated factor 7): ISO from ClinVar PMID:25741868
- Spg11 (SPG11, spatacsin vesicle trafficking associated): ISO from ClinVar PMID:25741868
- Tlk2 (tousled-like kinase 2 (Arabidopsis)): ISO from ClinVar PMID:25741868
- Bcl2 (B cell leukemia/lymphoma 2): ISO from CTD PMID:17967740
- Sigmar1 (sigma non-opioid intracellular receptor 1): ISO from CTD PMID:15451042
- Shank3 (SH3 and multiple ankyrin repeat domains 3): ISO from ClinVar PMID:25741868
- Scaf4 (SR-related CTD-associated factor 4): ISO from ClinVar PMID:25741868
- Vegfa (vascular endothelial growth factor A): ISO from CTD PMID:20801723
- Meis2 (Meis homeobox 2): ISO PMID:24678003
- Por (cytochrome p450 oxidoreductase): ISO from CTD PMID:21987461
- Atrx (ATRX, chromatin remodeler): ISO from ClinVar PMID:10632111
- Dync1h1 (dynein cytoplasmic 1 heavy chain 1): ISO from ClinVar PMID:10862709
- Ppp1cb (protein phosphatase 1 catalytic subunit beta): ISO from ClinVar PMID:25741868
- Tuba1a (tubulin, alpha 1A): ISO from ClinVar PMID:25741868
- Trio (triple functional domain (PTPRF interacting)): ISO from ClinVar PMID:25741868
- Rps6ka3 (ribosomal protein S6 kinase A3): ISO from ClinVar PMID:25741868
- Setd5 (SET domain containing 5): ISO from ClinVar PMID:28492532
- Slc17a7 (solute carrier family 17 (sodium-dependent inorganic phosphate cotransporter), member 7): ISO from CTD PMID:21295146
- Chd2 (chromodomain helicase DNA binding protein 2): ISO from ClinVar PMID:28492532
- Pnoc (prepronociceptin): ISO from CTD PMID:10401555
- Dhx30 (DExH-box helicase 30): ISO from ClinVar PMID:25741868
- Kcnt1 (potassium channel, subfamily T, member 1): ISO from ClinVar PMID:28492532
- Kcnq2 (potassium voltage-gated channel, subfamily Q, member 2): ISO from ClinVar PMID:25741868
- mt-Tk (tRNA lysine, mitochondrial): ISO from ClinVar PMID:12784281
- Trrap (transformation/transcription domain-associated protein): ISO from ClinVar PMID:25741868
- Map3k12 (mitogen-activated protein kinase kinase kinase 12): ISO from ClinVar PMID:25741868
- Nsd2 (nuclear receptor binding SET domain protein 2): ISO from ClinVar PMID:25741868
- Polr2a (polymerase (RNA) II (DNA directed) polypeptide A): ISO from ClinVar PMID:25741868
- Apod (apolipoprotein D): ISO from CTD PMID:18419796
- Zmym2 (zinc finger, MYM-type 2): ISO from ClinVar PMID:25741868
- Camkmt (calmodulin-lysine N-methyltransferase): ISO from CTD PMID:26247364
- Arid1a (AT-rich interaction domain 1A): ISO from ClinVar PMID:25741868
- Tlr4 (toll-like receptor 4): ISO from CTD PMID:29107071
- Mir124a-3 (microRNA 124a-3): EXP from CTD PMID:28867212
- Ache (acetylcholinesterase): ISO from CTD PMID:18533140
- Gk (glycerol kinase): ISO from ClinVar PMID:25741868
- Mre11a (MRE11A homolog A, double strand break repair nuclease): ISO from ClinVar PMID:23080121
- Psmd12 (proteasome (prosome, macropain) 26S subunit, non-ATPase, 12): ISO from ClinVar PMID:25741868
- Ash1l (ASH1 like histone lysine methyltransferase): ISO from ClinVar PMID:25741868
- Syp (synaptophysin): ISO from CTD PMID:21295146
- Mt1 (metallothionein 1): EXP from CTD PMID:16216453
- Mau2 (MAU2 sister chromatid cohesion factor): ISO from ClinVar PMID:25741868
- Slc2a1 (solute carrier family 2 (facilitated glucose transporter), member 1): ISO from ClinVar PMID:19630075
- Iqsec2 (IQ motif and Sec7 domain 2): ISO from ClinVar PMID:25741868
- Ddx3x (DEAD box helicase 3, X-linked): ISO from ClinVar PMID:25741868
- Nubpl (nucleotide binding protein-like): ISO from ClinVar PMID:20818383
- Nus1 (NUS1 dehydrodolichyl diphosphate synthase subunit): ISO from ClinVar PMID:25741868
- Med13 (mediator complex subunit 13): ISO from ClinVar PMID:25741868
- Dlg4 (discs large MAGUK scaffold protein 4): ISO from ClinVar PMID:25741868
- Elavl4 (ELAV like RNA binding protein 4): ISO PMID:23545166
- Cnksr2 (connector enhancer of kinase suppressor of Ras 2): ISO from ClinVar PMID:25741868
- Ghr (growth hormone receptor): IEP PMID:22750159
- Htr1a (5-hydroxytryptamine (serotonin) receptor 1A): ISO from CTD PMID:12591222
- Rere (arginine glutamic acid dipeptide (RE) repeats): ISO from ClinVar PMID:25741868
- Ctnnb1 (catenin beta 1): ISO from ClinVar PMID:23033978
- Gria1 (glutamate receptor, ionotropic, AMPA1 (alpha 1)): ISO from CTD PMID:16495937

Genes annotated directly: ISO from ClinVar (19):
Atp2b2 Zic1 Cacna1d Eef1a2 Ywhag Stag1 Ptprq Chd5 Mapk8ip3 Fbxo28 Kmt2e Med23 Aff2 Slc17a5 Smarcb1 Asxl3 Frmpd4 Bbip1 Ep300

Further genes annotated to more specific terms (30):
Ankrd11 Araf Brwd3 Chrna4 Dcdc2a Dnaaf4 Dnah11 Drd4 Dscam Foxp2 Frmd5 Gabra3 Kcna1 Kcnb1 Kcnh1 Ncan Nexmif Nr2f1 Nsd1 Orai1 Pcdh19 Prickle2 Rnf135 Rnf168 Slc6a3
Smc1a Stim1 Stx1b Syn1 Trmu
